nuclear mRNA surveillance of mRNA 3'-end processing
Arabidopsis thaliana, Gene Ontology annotations

The set of processes involved in identifying and degrading mRNAs with incorrectly formed 3'-ends within the nucleus.

Identifier: GO:0071031
Synonyms: nuclear mRNA catabolic process of mRNA with aberrant 3'-ends; nuclear mRNA quality control of mRNAs with aberrant 3'-ends
Parent terms: is a nuclear mRNA surveillance
Aspect: biological process
Evidence codes: IBA biological aspect of ancestor

Genes annotated directly (1):
- EMB2763 (ribonuclease II family protein): involved in, IBA
